ppdABC iModulon
Salmonella enterica Typhimurium LT2, iModulonDB, dataset core

Category: Uncharacterized
Method: independent component analysis of an RNA expression compendium
Expression variance explained: 0.09%

Member genes:
- araC (STM0104): transcriptional regulator (AraC/XylS family) for ara operon [Transcription]
- yabI (STM0105): putative DedA family membrane protein [Function unknown]
- ppdC (STM2997): prepilin peptidase dependent protein C [Cell motility]
- ppdB (STM2999): prepilin peptidase dependent protein B [Intracellular trafficking, secretion, and vesicular transport]
- ppdA (STM3000): prepilin peptidase dependent protein A [Cell motility]
